Organism: Homo sapiens
Source: Enrichr library Orphanet Augmented 2021
Set type: genes associated with a disease
Resource: http://www.orphadata.org/

Genes (103):
AC006509, AC073055, ANKS1B, ARHGEF26, ARX, BMPR1B, BTBD9, CACNA1D, CACNG2, CADM1, CAMK2B, CAMTA1, CDH7, CELF4, CELF5, CHST5, CNNM2, CPEB1, CRB1, CXCL14, DCDC1, DLX6, DNAL1, DPP6, EEF1A1P31,
EFNA5, EFR3B, ELAVL3, EMX2, FAM107A, FGF12, FGF23, FOXP2, FRRS1L, GABBR2, GAD2, GJD2, GPM6A, GPR85, GRIN2B, GRM3, HEPACAM, HMGN1P14, HTATSF1P1, HUNK, ISLR2, KCNJ3, KCNJ6, KLLN, KSR2,
LGI1, LMO3, LPAR4, LRP2, LRRC4C, LRTM1, LYPD4, MAGI2, MAP3K13, MSI1, MSX1, NCALD, NEUROD1, NEUROD2, NOL4, NOVA1, NOVA2, NPAS3, NR2E1, NTRK3, PAK5, PDGFA, PHACTR3, PLCE1, PLD5,
PPIL6, PRRG3, RNF150, RPS3AP46, RPS6KA6, RPSAP48, SCN3B, SCUBE1, SHANK2, SHH, SINHCAFP3, SIX3, SLC24A2, SLC25A48, SLC60A2P1, SLITRK2, SLITRK5, SOX11, SPATA17, SPATA4, SRGAP1, SRRM4, SYT14, TBR1, UBTFL11,
WIPF3, ZNF302, ZNF536

Gene set: Acquired schizencephaly ORPHA:485275
